Cytosolic aspartic acid-gtc transfer rnas (TRNA-C-ASP-GTC)
Drosophila melanogaster, FlyBase gene groups

Identifier: FBgg0000422
Parent terms: subgroup of Cytosolic aspartic acid transfer rnas (TRNA-C-ASP)

Members (14):
tRNA:Asp-GTC-1-3, tRNA:Asp-GTC-1-12, tRNA:Asp-GTC-1-10, tRNA:Asp-GTC-1-6, tRNA:Asp-GTC-1-8, tRNA:Asp-GTC-1-11, tRNA:Asp-GTC-1-4, tRNA:Asp-GTC-1-5, tRNA:Asp-GTC-1-9, tRNA:Asp-GTC-1-7, tRNA:Asp-GTC-2-1, tRNA:Asp-GTC-1-2, tRNA:Asp-GTC-1-1, tRNA:Asp-GTC-3-1
